Formation of the embryonic stem cell BAF (esBAF) complex
Rattus norvegicus, Reactome, Enrichment Map gene sets

Identifier: 10187245
Note: members projected from human orthologs

Genes (17):
- Ss18 (SS18 subunit of BAF chromatin remodeling complex)
- Smarcc2 (SWI/SNF related BAF chromatin remodeling complex subunit C2)
- Smarcd1 (SWI/SNF related BAF chromatin remodeling complex subunit D1)
- Smarcd3 (SWI/SNF related BAF chromatin remodeling complex subunit D3)
- Actl6a (actin-like 6A)
- Phf10 (PHD finger protein 10)
- Smarca4 (SWI/SNF related BAF chromatin remodeling complex subunit ATPase 4)
- Smarcb1 (SWI/SNF related BAF chromatin remodeling complex subunit B1)
- Smarcd2 (SWI/SNF related BAF chromatin remodeling complex subunit D2)
- Bcl11b (BCL11 transcription factor B)
- Smarce1 (SWI/SNF related BAF chromatin remodeling complex subunit E1)
- Bcl7b (BAF chromatin remodeling complex subunit BCL7B)
- Smarcc1 (SWI/SNF related BAF chromatin remodeling complex subunit C1)
- Bcl11a (BCL11 transcription factor A)
- Arid1a (AT-rich interaction domain 1A)
- Bcl7a (BAF chromatin remodeling complex subunit BCL7A)
- Actb (actin, beta)
